Organism: Homo sapiens
Source: miEAA, GO Annotations indirect mature

microRNAs (27):
hsa-let-7a-5p, hsa-let-7c-5p, hsa-let-7d-5p, hsa-let-7e-5p, hsa-let-7f-5p, hsa-miR-1-3p, hsa-miR-1247-3p, hsa-miR-135a-5p, hsa-miR-135b-5p, hsa-miR-151a-5p, hsa-miR-28-5p, hsa-miR-3160-3p, hsa-miR-3689d, hsa-miR-377-5p, hsa-miR-4257, hsa-miR-4487, hsa-miR-455-3p, hsa-miR-558, hsa-miR-6086, hsa-miR-6134, hsa-miR-6499-3p, hsa-miR-6516-5p, hsa-miR-6851-5p, hsa-miR-6880-5p, hsa-miR-708-3p,
hsa-miR-7847-3p, hsa-miR-98-5p

microRNA set: thrombopoietin receptor activity (GO:0038164)
